Right 6mm regularity index 5161 raw
Homo sapiens, Enrichr library UK Biobank GWAS v1

Set type: genes mapped to variants associated with a trait
Resource: https://www.ukbiobank.ac.uk/tag/gwas/

Genes (1878):
AASDHPPT ABAT ABCA9 ABCB10 ABCC11 ABCC4 ABCG2 ABHD5 ABR ACAD11 ACO1 ACOD1 ACSM6 ACTL7B ACTN2 ACTN4 ACTR3B ACTRT1 ACVR1C ACVR2A ADAM10 ADAM12 ADAM32 ADAMTS17 ADAMTS18
ADAMTS20 ADAMTS3 ADAMTS5 ADAMTSL1 ADAMTSL3 ADARB2 ADCY1 ADCY2 ADCY9 ADGRA3 ADGRB3 ADGRD1 ADGRE5 ADGRL2 ADGRL3 ADGRL4 ADH7 ADIPOQ ADORA3 ADRA1A ADRA1D ADRA2A ADRB3 AFDN AFF2
AFF3 AFG1L AGA AGAP1 AGBL1 AGBL4 AGO2 AGO3 AGPAT4 AGPAT5 AGTPBP1 AGTR1 AHI1 AHR AHRR AIDA AJAP1 AK3 AKAP13 AKIRIN2 ALAD ALCAM ALX1 AMBN AMN1
AMOT AMPH AMY1C AMZ2 ANGPTL5 ANK1 ANK2 ANK3 ANKFN1 ANKRA2 ANKRD33 ANKRD62 ANKS1A ANO4 ANXA5 AP1S3 AP2B1 AP3B1 APBB2 API5 APOL5 APOO AQP12A AQR AR
ARAP2 AREG ARHGAP10 ARHGAP15 ARHGAP19 ARHGAP20 ARHGAP24 ARHGAP42 ARHGEF28 ARHGEF7 ARL15 ARL4A ARL4D ARL5A ARL9 ARMC1 ARMC2 ARMC9 ARMH3 ARPP21 ARRDC3 ARSA ARSJ ARX ASAH2
ASAP3 ASB9 ASH1L ASIC2 ASIC4 ASPM ASTN2 ATAD1 ATE1 ATF6 ATF7IP ATG14 ATIC ATM ATP10A ATP10B ATP12A ATP2A3 ATP5F1A ATP5MC2 ATP5MC3 ATP6V1F ATP8A1 ATP8B4 ATP9B
ATPSCKMT ATRX ATXN1 AUTS2 AZIN2 B3GAT2 B3GNT2 BAG3 BAIAP2L1 BANK1 BANP BARHL2 BASP1 BBIP1 BBS10 BCAS1 BCL11A BCL11B BCL2L11 BCL2L14 BCL6B BCOR BDKRB1 BDP1 BEAN1
BFSP1 BICC1 BICRA BIK BIN3 BIRC3 BLID BLK BLM BLNK BMP7 BMPER BMPR2 BNC2 BNIP1 BOD1L1 BOD1L2 BRD10 BRD7 BRDT BRME1 BST1 BSX BTRC BUD13
C10orf67 C10orf90 C12orf75 C18orf54 C1GALT1C1 C1orf141 C1orf174 C1orf21 C1orf87 C1orf94 C1QTNF7 C22orf23 C2CD5 C3orf38 C3orf70 C4orf33 C5orf47 C6 C6orf118 C7orf25 C7orf33 C9 CA10 CA8 CABCOCO1
CACNA1C CACNA1H CACNA2D2 CACNA2D3 CACNB2 CACNG5 CADM1 CADM2 CADPS CALB1 CALCA CALCRL CALM1 CAMK1D CAMK1G CAMK4 CAMTA1 CASK CASP6 CBFA2T2 CBFB CBLB CBLN4 CBR4 CCDC112
CCDC14 CCDC144NL CCDC59 CCDC6 CCDC68 CCDC71L CCDC82 CCDC83 CCL28 CCN6 CCND3 CCNG1 CCNJ CCNJL CCR6 CCSER1 CCSER2 CD109 CD180 CD2 CD6 CD83 CDC42SE2 CDH10 CDH11
CDH13 CDH18 CDH19 CDH2 CDH20 CDH3 CDH4 CDH5 CDH6 CDH7 CDH8 CDH9 CDHR2 CDIN1 CDK12 CDK14 CDK15 CDK18 CDK20 CDK5RAP2 CDK8 CDKAL1 CDR1 CEBPB CELF4
CELF5 CENPC CENPI CENPW CEP128 CEP170 CEP295 CEP350 CEP83 CEP89 CES5A CETN1 CFAP100 CFAP20DC CFAP299 CFAP418 CFAP44 CFAP47 CFD CHAT CHCHD6 CHD2 CHD6 CHD7 CHFR
CHI3L1 CHL1 CHN1 CHORDC1 CHRDL1 CHRM3 CHST1 CHST11 CHSY3 CIROZ CIT CLASP2 CLCN5 CLDN11 CLDN12 CLDN23 CLEC14A CLIC5 CLIC6 CLINT1 CLIP4 CLLU1 CLLU1-AS1 CLSTN2 CLVS1
CLXN CMIP CMPK2 CMTM8 CNGB3 CNKSR2 CNNM2 CNOT6L CNTLN CNTN3 CNTN4 CNTN5 CNTNAP2 CNTNAP4 CNTNAP5 CNTRL COA6 COG5 COL11A1 COL18A1 COL19A1 COL22A1 COL23A1 COL25A1 COL28A1
COL4A2 COL4A4 COL5A1 COL6A5 CORO1C COTL1 COX7C CPQ CPT1A CPVL CPXM2 CRACDL CRADD CREB5 CRHBP CRIM1 CRIPTO CRISPLD1 CRPPA CRTAC1 CRY1 CRYL1 CSF1 CSMD1 CSMD3
CSNK1G2 CSNK1G3 CSNK2A3 CSRNP3 CSRP3 CST1 CST5 CSTF2T CT83 CTDP1 CTIF CTNNA2 CTNNA3 CTNNBIP1 CTNND2 CTPS2 CUBN CUEDC1 CUX1 CWF19L2 CXCR6 CYLC1 CYLC2 CYP2B6 CYRIA
CYRIB CYSLTR1 D2HGDH DAB1 DACH1 DACH2 DAOA DAP DAPK1 DBF4B DCBLD2 DCC DCDC2C DCHS2 DCLK1 DCN DCP2 DDAH1 DDX1 DDX10 DDX18 DENND1A DENND1B DEPDC5 DEPTOR
DGKG DGKH DHDH DHX15 DHX35 DHX8 DIAPH2 DIAPH3 DIO3 DIP2C DIPK2A DIPK2B DIRAS2 DIRC1 DIXDC1 DKK2 DKK3 DLEU1 DLG2 DLGAP1 DLGAP2 DLGAP3 DLGAP4 DMD DMGDH
DMRTA1 DMXL1 DMXL2 DNAH17-AS1 DNAH5 DNAJC12 DNAJC13 DOCK3 DOCK5 DOCK7 DOCK8 DOK6 DPP6 DPT DPYD DRC11 DSC3 DSCAML1 DST DUSP26 DUSP6 DUXA DYM DYNC2H1 DYNC2I1
DYNLRB2 DYRK2 DZIP3 E2F7 ECI2 EDA2R EDEM1 EDIL3 EDNRB EEF2KMT EFNA5 EGLN3 EHBP1 EHD3 EIF4G3 EIPR1 ELANE ELK3 ELL2 EMCN ENAH ENC1 ENO2 ENOX1 ENPP4
ENPP7 ENTREP1 ENTREP2 EPB41L2 EPB41L3 EPB41L4B EPC1 EPG5 EPHA5 EPHA6 EPHB1 EPS15 EPS15L1 EPS8 ERBB4 ERC2 ERCC4 ERCC8 ERG ERICH1 ERICH6B ESR1 ESRP1 ESRRG ETAA1
ETS2 EVA1C EVC2 EXOC6 EXOC6B EYA2 EYA4 EYS FAAH2 FABP6 FADS3 FAM110B FAM124B FAM133A FAM135B FAM13B FAM168A FAM169BP FAM171A1 FAM174A FAM181B FAM20C FAM234B FAM3B FAM47B
FANCL FARP1 FARS2 FASLG FAT1 FAT2 FAT3 FAT4 FBLN7 FBN1 FBXO4 FBXW5 FCHO1 FGF10 FGF13 FGF16 FGF5 FGFR2 FGGY FHIT FHOD3 FKBP4 FLRT3 FMN1 FMN2
FMO4 FMR1NB FNDC1 FNDC3A FNDC3B FNDC9 FOXB1 FOXB2 FOXD2 FOXF1 FOXG1 FOXJ2 FOXO1 FOXP1 FOXP2 FOXP3 FRMD4A FRMD6 FSCB FSTL4 FSTL5 FTMT FTO FUBP3 FZD8
G2E3 G3BP2 G6PC1 GAB2 GAB4 GABRA1 GABRB3 GABRG3 GAD2 GADD45B GADL1 GALNT13 GALNT17 GALNTL5 GALNTL6 GALR1 GAREM2 GAS2 GATA3 GBP1 GCNT1 GCNT4 GDA GET1 GFPT1
GFPT2 GFRA2 GFY GGH GGT5 GHITM GHR GJB6 GK2 GK5 GLB1L3 GLCCI1 GLE1 GLI3 GLIS3 GLT1D1 GLUD2 GLYATL1 GMCL1 GNAI1 GNAS GNB5 GNG2 GNG4 GOLGA7B
GOLGA8A GOLIM4 GOPC GOT2 GPAM GPAT3 GPATCH2 GPBP1L1 GPC1 GPC5 GPC6 GPD1L GPR101 GPR12 GPR132 GPR158 GPR161 GPR45 GPR75-ASB3 GPX3 GRAMD2B GRHL2 GRIA4 GRID1 GRID2
GRIK1 GRIK2 GRIN2A GRIN3A GRM3 GRM4 GRM8 GSR GTF2A1L GUCY1A2 GULP1 GXYLT1 GYPE GYS2 H2AC25 H2AZ1 HACE1 HAO1 HAS2 HCN1 HDAC4 HDAC9 HDGFL1 HECW1 HEG1
HELLS HELT HERC6 HERPUD2 HES1 HGF HGSNAT HHAT HINT3 HIP1 HIVEP3 HK1 HLX HMBOX1 HMCN1 HMGB3 HMGCLL1 HMGN3 HMHB1 HNF4A HOMER2 HOXB9 HPGD HPS1 HPSE2
HS3ST4 HS6ST1 HS6ST3 HSD17B12 HSD17B4 HTATIP2 HTR2C IARS1 IBTK ICA1 ID2 IDO2 IER5L IFI44 IFIH1 IFTAP IGF2R IGFBP3 IGFBP7 IGFL3 IKZF2 IL1RAPL1 IL20RA IL21R IL27
IL7 ILDR1 IMMP2L INPP1 INSR INTU INVS IPO11 IPO5 IQCK IQGAP3 IQSEC1 IQSEC3 IQUB IRAK1BP1 IRF2 IRS1 IRS4 IRX1 IRX2 IRX3 ISG20 ISL1 ISOC1 IST1
ITFG1 ITGA1 ITGAV ITGB1 ITGB3BP ITPR1 ITPR2 IZUMO1R IZUMO3 JADE2 JAZF1 JCAD JPH2 JRKL KALRN KANSL1L KATNAL2 KAZN KBTBD2 KCMF1 KCNB1 KCNH4 KCNH8 KCNIP4 KCNK1
KCNK9 KCNMA1 KCNMB1 KCNN2 KCNQ1 KCNT2 KCNU1 KCNV1 KCNV2 KCTD16 KDM1B KDM4B KDM4D KDM6A KDM7A KDR KHDRBS2 KHDRBS3 KIAA0319L KIAA0825 KIAA0930 KIAA1217 KIF18A KIF20B KIF26B
KIFC3 KIRREL1 KISS1 KIT KITLG KL KLC1 KLF12 KLF13 KLF6 KLF7 KLHDC10 KLHL1 KLHL13 KLHL29 KLHL31 KLHL4 KLHL7 KLRF1 KLRG2 KMO KPNA3 KRTAP10-2 KRTAP11-1 KRTAP13-1
KRTAP13-2 KRTAP5-11 KRTDAP KSR1 KYNU L3MBTL1 LACTBL1 LAMA2 LAMC2 LANCL1 LANCL3 LAPTM4B LARGE1 LASP1 LCK LCORL LDLRAD3 LGALS16 LGALSL LGMN LHFPL3 LINC00923 LINC01098 LINC01549 LINC01550
LINC01551 LINC02693 LINC02871 LINC02872 LINC02906 LINC02911 LINC03040 LINC03124 LINGO2 LIPA LIPI LMO3 LMO7DN LMOD1 LNPK LNX1 LNX2 LONRF2 LONRF3 LPA LPIN1 LPIN2 LRATD2 LRFN5 LRGUK
LRP1B LRP2 LRRC20 LRRC3B LRRC4C LRRC74A LRRN1 LRRN2 LRRN3 LRRTM4 LSAMP LSP1 LTBP1 LUZP2 LUZP4 LYAR LYPLAL1 LYRM2 LYST LYZL1 MACROD2 MAFB MAGEA4 MAGEB16 MAGEB5
MAGEC2 MAGEE1 MAGI2 MAIP1 MAML3 MAMLD1 MAN1A1 MAOA MAP1B MAP2 MAP2K6 MAP3K19 MAP3K2 MAP3K7 MAP3K9 MAP4K3 MAP4K4 MAP6D1 MAP9 MAPK1 MAPK10 MAPK6 MAPRE2 MARCHF1 MARCHF4
MARCHF8 MARK2 MAT2B MBD2 MBL2 MBNL1 MBNL2 MC4R MCM3 MCOLN2 MCPH1 MDH1 MECOM MED13L MED15 MED23 MED30 MEF2C MEGF10 MEGF6 METAP1 METTL15 METTL24 METTL4 MEX3C
MFN1 MGA MGAT1 MGAT4C MGAT5 MIA2 MICAL2 MICALL2 MID1 MIDEAS MIMS1 MINK1 MIR3667HG MITF MKLN1 MLLT1 MMAA MMP13 MORC2 MORF4L1 MPDZ MROH1 MROH5 MRPL39 MRPS26
MRPS30 MRRF MSI2 MSL3 MSR1 MSRA MSX2 MTF2 MTFR1 MTHFD1L MTHFD2L MTMR2 MTMR8 MTNR1A MTPAP MTRF1L MTRNR2L1 MTRNR2L12 MTRNR2L13 MTRNR2L4 MVB12B MYADML2 MYO16 MYO1B MYO1E
MYO3B MYO5A MYO9B MYOM2 MYOM3 MZT1 N4BP1 NAA11 NAA16 NAALADL2 NALCN NALF1 NAMPTP1 NAP1L3 NAT1 NAV3 NBEA NBEAL1 NCAM2 NCAPD2 NCK2 NDEL1 NDNF NDST3 NDST4
NDUFB2 NDUFB4 NEBL NECAB2 NECTIN3 NEDD1 NEDD4L NEGR1 NEK10 NELL1 NELL2 NEMF NEU3 NEXMIF NFASC NFATC3 NFIA NFIB NFIL3 NIPAL2 NKAIN2 NKAIN4 NKRF NLGN1 NLGN4X
NMBR NME1 NME4 NME7 NOCT NOG NOL12 NOVA1 NPAS3 NPSR1 NPVF NPY2R NR1D1 NR2F1 NR3C2 NR4A3 NRBF2 NRG1 NRG3 NRXN1 NRXN3 NSUN3 NT5C3A NT5DC3 NTM
NTMT1 NTN4 NTRK2 NUAK1 NUCLEOLIN NUDT12 NUDT4 NWD2 NXF1 NXPE2 NXPH1 NYAP2 OBI1 ODC1 ODF1 ODF2L OFCC1 OLFM4 OLIG2 OMA1 ONECUT1 OPA3 OPCML OPHN1 OPRM1
OPTN OR10G7 OR14A16 OR1A1 OR2G3 OR2K2 OR4A5 OR4C13 OR4C16 OR4E2 OR4K14 OR52B1P OR52B2 OR52M1 OR5AK2 OR5T2 OR6C68 OR6V1 OSBP OSBPL2 OSBPL3 OSTF1 OTOGL OTOL1 OTOR
OTUD1 OTX2 OXR1 P2RY10 PABPC1 PABPC4L PABPC5 PACRG PADI4 PAH PAIP1 PAK1IP1 PALM2AKAP2 PANX2 PAPOLG PAPPA2 PAPSS2 PARD3 PARD3B PARM1 PARP8 PATE4 PATJ PAX2 PAX9
PCCA PCDH11X PCDH15 PCDH17 PCDH18 PCDH19 PCDH20 PCDH7 PCDH9 PCGF3 PCIF1 PCNX1 PCSK2 PCTP PDCD6IP PDE10A PDE3A PDE4D PDE6H PDE8A PDGFRA PDHA2 PDK3 PDZRN3 PEG10
PEPD PERP PEX11B PEX2 PGBD5 PHEX PHF2 PHF3 PHLDA1 PHLDB2 PID1 PIEZO2 PIH1D1 PIK3C2G PIK3C3 PIK3R1 PIP4K2A PIP4P2 PITPNC1 PITX2 PIWIL3 PJA1 PKD1L2 PKD2L1 PKN1
PKNOX2 PLA2G4A PLA2G7 PLAT PLCB1 PLCL1 PLCXD3 PLD5 PLEKHA7 PLEKHB2 PLEKHM3 PLEKHS1 PLSCR2 PLXDC2 PLXNA2 PMP22 PNLIPRP3 PNMA6B POFUT3 POLA1 POLD2 POLDIP3 POLK POLN POLR2M
POM121L12 POSTN POU2AF1 POU3F1 POU3F2 POU5F1B PPARG PPEF1 PPFIA2 PPM1F PPP1R3D PPP1R9A PPP2R2A PPP4R1L PPP4R3B PPT1 PRDM11 PRDM9 PREX1 PRICKLE1 PRKAG2 PRKCA PRKCB PRKCE PRKD1
PRKD3 PRKG1 PRKN PRMT6 PRMT8 PRORP PRPS2 PRR11 PRR16 PRR20A PRR27 PRR32 PRR5L PRRC2B PRRG1 PRSS55 PRXL2A PRXL2B PSAPL1 PSD3 PSG8 PSMC2 PSMC6 PTCHD1 PTDSS1
PTGER3 PTGER4 PTGFR PTP4A1 PTPN13 PTPN4 PTPRD PTPRG PTPRM PTPRQ PTPRT PWWP2A PXDC1 PXK PYGB PYGL PZP QKI RAB11FIP2 RAB1A RAB20 RAB28 RAB38 RAB3GAP2 RAB5IF
RAB8B RAD54L2 RAI2 RALY RALYL RAMP3 RAP1GAP RAPGEF2 RAPGEF4 RARB RASEF RASGEF1B RASGRF2 RBFOX1 RBM12 RBM19 RBM26 RBM34 RBMS3 RBMX2 RBMXL2 RBP3 RC3H1 RCC2 RCN1
RDX REEP3 REG3G RELCH REPS2 RERGL RFFL RFTN2 RFX4 RGMB RGPD4 RGS22 RGS6 RGS7 RIC3 RIMS1 RINL RIPOR2 RMDN2 RMI2 RNF122 RNF144A RNF144B RNF148 RNF213
RNGTT RNLS RNPC3 ROBO2 ROCK2 ROR2 RORA ROS1 RP1 RP9 RPAP2 RPL10L RPL3 RPL6 RPS12 RPS14 RPS21 RPS29 RPS6KA3 RPSA RRAGC RRS1 RSL24D1 RSPO3 RTL4
RTL6 RTL9 RTP4 RUNX1 RUNX1T1 S100A4 SALL1 SALL3 SAMD12 SAMD3 SAMD4A SARNP SASH1 SATB1 SBF2 SBK2 SC5D SCAF11 SCAF8 SCD SCFD2 SCLY SCN1A SCN5A SCN7A
SCYL1 SDHAF3 SDIM1 SDK1 SDK2 SEC16B SEL1L SEL1L3 SELENOI SELENOP SELENOW SEMA3C SEMA3D SEMA3G SEMA6A SEMA6D SEPTIN6 SEPTIN8 SEPTIN9 SERGEF SERPINB8 SESTD1 SETBP1 SF1 SFMBT2
SFXN1 SGCG SGK1 SGMS1 SGO1 SGO2 SH2D4B SH3BGRL SH3RF3 SHANK2 SHB SHH SHISA9 SHISAL1 SI SIAE SIK3 SIM1 SIMC1 SIX2 SKOR2 SLC12A7 SLC1A6 SLC24A4 SLC25A13
SLC25A2 SLC25A53 SLC26A8 SLC35F1 SLC35H1 SLC38A11 SLC39A1 SLC39A10 SLC39A8 SLC3A1 SLC45A1 SLC4A4 SLC51A SLC5A8 SLC6A11 SLC6A15 SLC7A2 SLC8A1 SLC9A4 SLC9C2 SLCO3A1 SLF1 SLF2 SLIT2 SLITRK1
SLITRK2 SLITRK3 SLITRK5 SLITRK6 SLX4IP SMAP1 SMARCA2 SMC6 SMCO2 SMCO3 SMURF2 SNCAIP SNRPN SNX19 SNX8 SORCS1 SORCS3 SORT1 SOWAHC SOX11 SOX17 SOX2 SOX5 SP100 SP4
SPAM1 SPANXA1 SPANXN1 SPARCL1 SPATA31D1 SPHKAP SPIDR SPIN2B SPINK1 SPINT4 SPOCK1 SPRED1 SPRED2 SPRY2 SPTAN1 SPTLC2 SPTY2D1 SPZ1 SQOR SRBD1 SRP9 SRRM2 SRRM4 SRSF6 SSBP2
SSR1 ST6GAL2 ST6GALNAC3 ST8SIA1 ST8SIA4 ST8SIA6 STAB2 STAMBPL1 STAU2 STEAP4 STK31 STMP1 STRBP STT3B STXBP5 STXBP5L STXBP6 SUCLA2 SUFU SULF1 SULF2 SUMF1 SVEP1 SVIL SVOPL
SYNC SYNDIG1L SYNE1 SYNJ2 SYNM SYT1 SYT17 SYT3 SYT4 SYT8 SYTL3 TAC4 TACC2 TAFA1 TAFA5 TANK TAPT1 TARS1 TAS2R16 TBC1D1 TBC1D19 TBC1D2B TBC1D30 TBC1D4 TBCA
TBCEL TBL1X TBL1XR1 TBX22 TBX3 TBX4 TBX5 TCERG1L TCF15 TCF21 TCF7 TCF7L1 TCIM TCIRG1 TCN2 TDRD15 TDRD3 TEC TECPR1 TECRL TENM2 TENM3 TENM4 TERF2IP TET1
TET3 TEX19 TEX38 TF TFCP2L1 TGFB2 THBS1 THSD4 THSD7A THSD7B THUMPD3 TIPARP TIPIN TJP1 TLE1 TLE4 TLR4 TMCC1 TMCO5A TMEFF2 TMEM132B TMEM132D TMEM132E-DT TMEM170B TMEM179
TMEM182 TMEM200C TMEM229A TMEM39B TMEM45A TMEM45B TMEM64 TMEM72 TMEM78 TMOD2 TMPRSS15 TMTC1 TMTC2 TMX3 TNFAIP3 TNFRSF9 TNIK TNNI1 TNRC6A TNRC6C TNS3 TOM1L1 TOX TOX3 TPCN1
TPK1 TPRG1 TPRKB TPRXL TRAF3 TRAK1 TRAM1L1 TRANK1 TRAPPC9 TREML2 TRIB1 TRIM67 TRIML1 TRIQK TRPA1 TRPC3 TRPC6 TRPM3 TRPM7 TRPS1 TSC1 TSHZ3 TSN TSNARE1 TTC14
TTC7B TTLL7 TTLL8 TTLL9 TTN TUSC1 TUSC3 TUT7 TVP23C TXK TXLNB TXNDC5 TYW1 U2AF1 UBA2 UBAC1 UBASH3B UBE2D3 UBE2NL UBR3 UBR5 UCK2 UGGT1 UGGT2 UHMK1
UNC13C UNC5C UNC5CL UNC5D UNC79 UNC93B1 UPK2 UQCC1 UQCRFS1 UROS USP13 USP25 USP38 USP6NL USP9X UST UTP14A UTRN VANGL1 VANGL2 VCX3A VGLL3 VGLL4 VIP VPS13B
VPS13C VPS37C VWA3B VWA5B1 VWA8 VWF WAPL WASL WDFY3 WDFY4 WDPCP WDR17 WDR27 WDR7 WDR72 WFDC13 WHRN WLS WNK2 WNK3 WNT11 WNT7B WNT9A WWOX XAB2
XCL1 XPR1 XRCC6 XRN1 XRN2 XYLT1 YAE1 YBX3 YEATS2 YTHDC2 YTHDF3 ZBBX ZBED5 ZBTB46 ZBTB7C ZC2HC1A ZCCHC13 ZCCHC9 ZDBF2 ZDHHC14 ZDHHC15 ZDHHC20 ZDHHC21 ZEB2 ZFHX3
ZFHX4 ZFP64 ZFP90 ZFX ZHX2 ZIC1 ZIC3 ZIC5 ZIM3 ZMIZ1 ZNF197 ZNF224 ZNF277 ZNF33B ZNF362 ZNF365 ZNF385B ZNF385D ZNF423 ZNF449 ZNF462 ZNF486 ZNF512 ZNF516 ZNF536
ZNF544 ZNF561 ZNF600 ZNF608 ZNF610 ZNF621 ZNF622 ZNF664 ZNF675 ZNF695 ZNF697 ZNF704 ZNF705G ZNF774 ZNF775 ZNF786 ZNF80 ZNF804A ZNF827 ZNF831 ZNF93 ZNRF2 ZPLD1 ZSCAN5B ZSWIM5
ZUP1 ZWINT ZXDA
